Organism: Drosophila melanogaster
Source: Alliance of Genome Resources disease annotations
Evidence codes: IEA electronic annotation

Associated genes (2):
- CatB (Catalase B): marker via orthology, IEA based on CAT (Hsa)
- Cat (Catalase): marker via orthology, IEA based on CAT (Hsa)

Disease: scabies
A mite infestation that is a contagious ectoparasite skin infection caused by human itch mite Sarcoptes scabiei type hominis, which burrows into the upper layer of the skin but never below the stratum corneum causing severe itching and a rash found on the hands, folds of the wrist, elbow or knee, penis, breast, and shoulder blades.
Identifier: DOID:8295
Synonyms: infestation by Sarcoptes scabiei; infestation by Sarcoptes scabiei var hominis; sarcoptic itch; Sarcoptic Mange
Parent terms: is a mite infestation; is a Parasitic Skin Diseases
